Gene set: organic substance transport (GO:0071702)
Species: Caenorhabditis elegans
Database: WormEnrichr library Coexpression Predicted GO Biological Process 2018
Set type: genes predicted for the term from their co-expression with genes already linked to it

Genes (49):
- catp-7 (Cation-transporting ATPase)
- zipt-2.1 (Zinc transporter ZIP3)
- fut-8 (Alpha-(1,6)-fucosyltransferase)
- acl-12 (Putative 1-acyl-sn-glycerol-3-phosphate acyltransferase acl-12)
- cyp-33C7 (CYtochrome P450 family)
- ceh-18 (Homeobox protein ceh-18;POU domain protein)
- B0303.11 (Solute carrier family 12 protein B0303.11)
- aman-3 (Alpha-mannosidase)
- avr-15 (Ig-like domain-containing protein;Neurotransmitter-gated ion-channel transmembrane domain-containing protein)
- dpy-31 (Zinc metalloproteinase dpy-31)
- lin-18 (Inactive tyrosine-protein kinase RYK)
- slc-17.4 (Major facilitator superfamily (MFS) profile domain-containing protein)
- glo-4 (X-linked retinitis pigmentosa GTPase regulator homolog)
- saeg-1 (Suppressor of activated egl-4 protein 1)
- nhr-8 (Nuclear hormone receptor family member nhr-8)
- slc-17.5 (Major facilitator superfamily (MFS) profile domain-containing protein)
- lfe-2 (Inositol-trisphosphate 3-kinase homolog)
- rfip-1 (FIP-RBD domain-containing protein)
- ets-9 (ETS domain-containing protein)
- vha-20 (Renin receptor-like C-terminal transmembrane spanning segment domain-containing protein)
- R102.4 (Aromatic amino acid beta-eliminating lyase/threonine aldolase domain-containing protein;Beta_elim_lyase domain-containing protein)
- pept-3 (Peptide transporter 3)
- unc-43 (Calcium/calmodulin-dependent protein kinase II association-domain domain-containing protein;Calcium/calmodulin-dependent protein kinase type II)
- dlk-1 (Mitogen-activated protein kinase kinase kinase dlk-1)
- kcc-2 (K+/Cl-Cotransporter)
- R07E3.4 (ADP/ATP translocase)
- flr-1 (amiloride-sensitive sodium channel family protein)
- glna-1 (glutaminase)
- itr-1 (Inositol 1,4,5-trisphosphate receptor itr-1)
- vhp-1 (Tyrosine-protein phosphatase vhp-1;protein-tyrosine-phosphatase)
- snf-3 (Sodium- and chloride-dependent betaine transporter)
- ctsa-2 (Carboxypeptidase)
- vglu-2 (Major facilitator superfamily (MFS) profile domain-containing protein)
- kin-1 (cAMP-dependent protein kinase catalytic subunit)
- pgp-3 (Multidrug resistance protein pgp-3)
- nhx-4 (Sodium/hydrogen exchanger)
- C38H2.2 (Glycoprotein-N-acetylgalactosamine 3-beta-galactosyltransferase 1)
- cdr-2 (CaDmium Responsive)
- Y92H12A.2 (E3 ubiquitin-protein ligase;HECT-type E3 ubiquitin transferase)
- gpa-17 (G Protein, Alpha subunit)
- kin-29 (Serine/threonine-protein kinase kin-29)
- mans-2 (Mannosyl-oligosaccharide 1,2-alpha-mannosidase mans-2)
- gcp-2.1 (Glutamate carboxypeptidase 2 homolog)
- zipt-13 (Zrt (ZRT), Irt- (IRT-) like Protein Transporter)
- ncr-1 (NPC intracellular cholesterol transporter 1 homolog 1)
- gcy-12 (Receptor-type guanylate cyclase gcy-12)
- jun-1 (BZIP domain-containing protein;Transcription factor jun-1)
- pqm-1 (Zinc finger transcription factor pqm-1)
- R07E3.1 (Papain family cysteine protease;Pept_C1 domain-containing protein)
